# purine nucleotide binding

Organism: Nakaseomyces glabratus CBS 138
Source: Gene Ontology annotations
Aspect: molecular function
Further genes annotated only to more specific terms: 514
Evidence codes: IEA electronic annotation

Binding to a purine nucleotide, a compound consisting of a purine nucleoside esterified with (ortho)phosphate.

Genes annotated directly (1):
- PCK1 (phosphoenolpyruvate carboxykinase PCK1): enables, IEA

Identifier: GO:0017076
Parent terms: is a nucleotide binding
Child terms with annotated genes: guanyl nucleotide binding (71); adenyl nucleotide binding (447); purine ribonucleotide binding (482)
